# Endothelial cell (Lymphatic), Cartilage

Organism: Mus musculus
Source: CellMarker 2.0
Tissue: Cartilage
Condition: normal

Marker genes (1):
- Lyve1 (lymphatic vessel endothelial hyaluronan receptor 1): experiment (PMID 34400627)

Papers: NGF-TrkA signaling dictates neural ingrowth and aberrant osteochondral differentiation after soft tissue trauma. Nature communications 2021 (PMID 34400627)
